# Non homologous end joining

Organism: Homo sapiens
Source: Harmonizome dataset WikiPathways Pathways 2024
Set type: pathway
Association: protein-pathway associations from curated pathways
Measurement: association by literature curation

Genes (10):
DCLRE1C, LIG4, NHEJ1, POLL, POLM, PRKDC, WRN, XRCC4, XRCC5, XRCC6

Link: https://www.wikipathways.org/pathways/WP438.html
